Organism: Rattus norvegicus
Source: miEAA, GO Annotations indirect mature

microRNAs (1):
- rno-miR-203a-3p

microRNA set: negative regulation of skeletal muscle tissue development (GO:0048642)
